Organism: Mus musculus
Source: Gene Ontology annotations
Aspect: biological process
Evidence codes: IDA direct assay; IEA electronic annotation; IMP mutant phenotype; ISO sequence orthology; ISS sequence or structural similarity

Genes annotated directly (5):
- Lipt2 (lipoyl(octanoyl) transferase 2 (putative)): involved in, IDA PMID:29987032; IEA; ISS; ISO
- Lias (lipoic acid synthetase): involved in, IMP PMID:16135825; IEA
- Ndufab1 (NADH:ubiquinone oxidoreductase subunit AB1): involved in, IEA; ISO
- Lipt1 (lipoyltransferase 1): involved in, IMP PMID:31042466; IMP PMID:32804083; IMP PMID:35388219; IEA
- Bola3 (bolA family member 3): acts upstream of or within, IMP PMID:32313871

GO term: protein lipoylation
The lipoylation of peptidyl-lysine to form peptidyl-N6-lipoyl-L-lysine.
Identifier: GO:0009249
Synonyms: peptidyl-lysine lipoylation; protein-lipoic acid cofactor linkage
Parent terms: is a peptidyl-lysine modification; is a protein maturation
